# Small cell lung cancer

Organism: Mus musculus
Source: miEAA, KEGG mature

microRNAs (208):
mmu-let-7b-5p, mmu-miR-210-3p, mmu-miR-344e-3p, mmu-miR-146b-5p, mmu-miR-547-3p, mmu-miR-29b-1-5p, mmu-miR-103-3p, mmu-miR-466h-5p, mmu-miR-1b-3p, mmu-miR-539-3p, mmu-miR-30a-5p, mmu-miR-1934-5p, mmu-miR-3095-5p, mmu-miR-140-3p, mmu-miR-335-3p, mmu-miR-216a-5p, mmu-miR-1843b-5p, mmu-miR-217-5p, mmu-miR-466e-5p, mmu-miR-374b-5p, mmu-miR-195a-5p, mmu-miR-467f, mmu-miR-466q, mmu-miR-351-5p, mmu-miR-214-3p,
mmu-miR-5133, mmu-miR-503-5p, mmu-miR-302d-3p, mmu-miR-155-5p, mmu-miR-1a-3p, mmu-miR-1190, mmu-miR-491-5p, mmu-miR-205-5p, mmu-miR-5127, mmu-miR-466l-3p, mmu-miR-204-5p, mmu-miR-324-3p, mmu-miR-758-3p, mmu-miR-34a-5p, mmu-miR-1907, mmu-miR-1896, mmu-miR-16-5p, mmu-miR-466a-3p, mmu-miR-222-3p, mmu-miR-128-3p, mmu-miR-466o-3p, mmu-miR-5101, mmu-miR-486a-5p, mmu-miR-297c-5p, mmu-miR-146a-5p,
mmu-miR-3110-5p, mmu-miR-329-3p, mmu-miR-320-3p, mmu-miR-3473a, mmu-miR-499-5p, mmu-miR-150-5p, mmu-miR-188-3p, mmu-miR-1192, mmu-miR-295-3p, mmu-miR-466f-5p, mmu-miR-429-3p, mmu-miR-706, mmu-miR-466l-5p, mmu-miR-10b-5p, mmu-miR-15a-5p, mmu-miR-340-5p, mmu-miR-692, mmu-miR-30e-5p, mmu-miR-669b-5p, mmu-miR-5110, mmu-miR-342-3p, mmu-miR-124-3p, mmu-miR-466m-3p, mmu-miR-590-5p, mmu-miR-3106-5p,
mmu-miR-362-5p, mmu-miR-301a-3p, mmu-miR-301b-3p, mmu-miR-687, mmu-miR-873a-5p, mmu-miR-344d-3p, mmu-miR-30c-5p, mmu-miR-22-3p, mmu-miR-449a-5p, mmu-miR-677-5p, mmu-miR-297b-3p, mmu-miR-1897-5p, mmu-miR-335-5p, mmu-miR-152-3p, mmu-miR-7a-5p, mmu-miR-883a-5p, mmu-miR-182-5p, mmu-miR-466a-5p, mmu-miR-107-3p, mmu-miR-468-3p, mmu-miR-497a-5p, mmu-miR-466f-3p, mmu-miR-466i-3p, mmu-miR-7b-5p, mmu-miR-467g,
mmu-miR-3068-5p, mmu-miR-342-5p, mmu-miR-669f-3p, mmu-let-7c-5p, mmu-miR-146a-3p, mmu-miR-377-3p, mmu-miR-1949, mmu-miR-149-5p, mmu-miR-322-5p, mmu-miR-466b-3p, mmu-miR-125a-5p, mmu-miR-126a-3p, mmu-miR-466p-5p, mmu-miR-1906, mmu-miR-344f-3p, mmu-miR-3057-5p, mmu-miR-466k, mmu-miR-5125, mmu-miR-208b-3p, mmu-miR-494-3p, mmu-miR-466c-3p, mmu-miR-19b-3p, mmu-miR-369-3p, mmu-miR-3098-3p, mmu-miR-29a-3p,
mmu-miR-669m-3p, mmu-miR-18a-5p, mmu-miR-3085-3p, mmu-miR-15b-5p, mmu-miR-881-3p, mmu-miR-302a-3p, mmu-miR-679-5p, mmu-miR-467a-5p, mmu-miR-3089-5p, mmu-miR-148a-3p, mmu-miR-381-3p, mmu-miR-3105-3p, mmu-miR-24-3p, mmu-miR-1968-5p, mmu-miR-717, mmu-miR-199a-3p, mmu-miR-9-5p, mmu-miR-466e-3p, mmu-miR-29c-3p, mmu-miR-297a-5p, mmu-miR-20a-5p, mmu-miR-223-3p, mmu-miR-425-5p, mmu-miR-21a-5p, mmu-miR-466d-5p,
mmu-miR-291a-3p, mmu-miR-365-3p, mmu-miR-23a-5p, mmu-miR-1898, mmu-miR-541-5p, mmu-miR-129-2-3p, mmu-miR-27a-3p, mmu-miR-221-3p, mmu-miR-709, mmu-miR-101a-3p, mmu-miR-122-5p, mmu-miR-466d-3p, mmu-miR-546, mmu-miR-181a-5p, mmu-miR-3077-3p, mmu-miR-877-5p, mmu-miR-669m-5p, mmu-miR-451a, mmu-miR-466p-3p, mmu-miR-26b-5p, mmu-miR-3057-3p, mmu-miR-144-3p, mmu-miR-294-3p, mmu-miR-34b-5p, mmu-miR-19a-3p,
mmu-miR-761, mmu-miR-410-3p, mmu-miR-3965, mmu-miR-181b-5p, mmu-miR-466m-5p, mmu-miR-17-5p, mmu-miR-1b-5p, mmu-miR-291b-3p, mmu-miR-133a-3p, mmu-miR-5114, mmu-miR-206-3p, mmu-miR-495-3p, mmu-miR-23a-3p, mmu-miR-1187, mmu-miR-208a-3p, mmu-miR-297b-5p, mmu-miR-208a-5p, mmu-miR-3475-3p, mmu-miR-26a-5p, mmu-miR-362-3p, mmu-miR-466j, mmu-miR-125b-5p, mmu-miR-129-1-3p, mmu-miR-466n-3p, mmu-miR-696,
mmu-miR-878-5p, mmu-miR-138-5p, mmu-miR-129-5p, mmu-miR-29b-3p, mmu-miR-568, mmu-miR-3064-5p, mmu-miR-1904, mmu-miR-466i-5p
